# Nerve Degeneration

Organism: Homo sapiens
Source: Harmonizome dataset HuGE Navigator Gene-Phenotype Associations
Set type: phenotype
Association: gene-phenotype associations by automated GWAS curation
Measurement: genetic association by text-mining

Genes (32):
GSK3A, CNR1, GRIN2B, SIX1, MT-ND2, ATXN2, SMN2, NINJ1, PRKN, KIF5A, SOD1, ACE, GAPDH, PITX3, SMN1, APP, SORL1, MTHFR, BACE1, IL1B, IL1A, CDKN2B-AS1, WFS1, MT-CO1, MAPT,
HFE, DHFR, SNCA, CYP2D6, APOE, SIX6, UBQLN1
